HMBOX1
Homo sapiens, Harmonizome dataset NURSA Protein-Protein Interactions

homeobox containing 1.  (NCBI Entrez Gene Database, 79618)

Link: http://www.ncbi.nlm.nih.gov/gene/79618
Set type: interacting protein
Association: protein-protein associations by co-occurrence of proteins in complexes recovered using IP-MS
Measurement: protein complex by immuno-precipitation followed by mass spectrometry

Genes (10):
WDHD1, DNAH5, HECTD3, SENP3, MTUS1, RAB38, MDH1B, TIGD4, BABAM2, KAT8
